GO term: basophil homeostasis
Species: Homo sapiens
Database: Gene Ontology annotations
Description: The process of regulating the proliferation and elimination of basophils such that the total number of basophils within a whole or part of an organism is stable over time in the absence of an outside stimulus.
Identifier: GO:1990960
Synonyms: basophilic leucocyte homeostasis
Parent terms: is a leukocyte homeostasis; is a myeloid cell homeostasis
Aspect: biological process
Evidence codes: IEA electronic annotation

Genes annotated directly (1):
- MPL (MPL proto-oncogene, thrombopoietin receptor): involved in, IEA
